# vestibular schwannomatosis

Organism: Mus musculus
Source: Alliance of Genome Resources disease annotations
Evidence codes: IEA electronic annotation; TAS traceable author statement

A schwannomatosis characterized by bilateral vestibular schwannomas or a combination of unilateral vestibular schwannomas, non-vestibular schwannomas, meningiomas, ependymomas, and specific eye abnormalities that has material basis in heterozygous mutation in the NF2 gene on chromosome 22q12.2. Eye abnormalities include juvenile subcapsular or cortical cataract, epiretinal membrane in a person less than 40 years old, and retinal hamartoma. This disease has been revised by international consensus. It was previously referred to as neurofibromatosis 2.

Associated genes (3):
- Vegfa (vascular endothelial growth factor A): implicated via orthology, IEA based on VEGFA (Hsa)
- Smarcb1 (SWI/SNF related BAF chromatin remodeling complex subunit B1): implicated via orthology, IEA based on SMARCB1 (Hsa)
- Nf2 (neurofibromin 2): implicated, TAS (Nf2<tm2Gth>) PMID:25113746 | implicated via orthology, IEA based on NF2 (Hsa)

Identifier: DOID:0111252
Synonyms: ACN; acoustic neurofibromatosis; BANF; Bilateral Acoustic Neurinoma; bilateral acoustic neurinomas; bilateral acoustic neurofibromatoses
Parent terms: is a acoustic neuroma; is a schwannomatosis
